positive regulation of protein polymerization
Bos taurus, Gene Ontology annotations

Any process that activates or increases the frequency, rate or extent of the process of creating protein polymers.

Identifier: GO:0032273
Synonyms: up regulation of protein polymerization; up-regulation of protein polymerization; upregulation of protein polymerization
Parent terms: is a positive regulation of protein-containing complex assembly; is a regulation of protein polymerization
Regulates: positively regulates protein polymerization
Child terms with annotated genes: positive regulation of actin filament polymerization (22); positive regulation of microtubule polymerization (12); positive regulation of free ubiquitin chain polymerization (1)
Aspect: biological process
Evidence codes: IBA biological aspect of ancestor; ISS sequence or structural similarity

Genes annotated directly (3):
- TPPP (tubulin polymerization promoting protein): involved in, ISS; IBA
- TPPP2 (tubulin polymerization promoting protein family member 2): involved in, IBA
- TPPP3 (tubulin polymerization promoting protein family member 3): involved in, IBA

Further genes annotated to more specific terms (35):
ARF6, GIT1, BAIAP2L2, CDC42EP5, TOGARAM1, NCKAP1L, ARL2, PFN2, AMBRA1, NAV3, NCK1, BAIAP2L1, PRKCE, DRG1, CCL26, SLAIN2, CSF3, NCKAP1, CDK5R1, CRACD, ALOX15, PAK1, ANKRD53, PTK2B, CDC42EP2,
PYCARD, BAIAP2, CDC42EP1, CDC42EP4, CKAP5, AKAP9, VASP, HSPA1A, CCL11, FER
